Organism: Gallus gallus
Source: Gene Ontology annotations
Aspect: cellular component
Evidence codes: IEA electronic annotation

Genes annotated directly (4):
- PDZD7 (PDZ domain containing 7): located in, IEA
- WHRN (whirlin): located in, IEA
- ANKS4B (ankyrin repeat and sterile alpha motif domain containing 4B): is active in, IEA
- USH2A (usherin): is active in, IEA | located in, IEA

Further genes annotated to more specific terms (1):
USH1C

GO term: stereocilia ankle link
A stereocilia coupling link that is composed of a fine filament present in developing stereocilia that couples the bases of individual stereocilia to one another. They are not present in mature stereocilia.
Identifier: GO:0002141
Parent terms: is a stereocilia coupling link
Child terms with annotated genes: stereocilia ankle link complex (4)
